# degenerate molars

Organism: Mus musculus
Source: Mouse Genome Informatics, Mammalian Phenotype annotations of single-gene genotypes

deterioration or loss over time of the molars

Genes whose perturbation gives this phenotype (1):
- Msx2 (msh homeobox 2): Msx2<tm1Rilm>/Msx2<tm1Rilm> PMID:10742104

Identifier: MP:0000127
Synonyms: degenerated molars
Parent terms: is a abnormal molar morphology
